# GO0060452 positive regulation of cardiac muscle contraction

Organism: Rattus norvegicus
Source: miEAA, miRWalk GO mature

microRNAs (3):
- rno-miR-133a-3p
- rno-miR-133b-3p
- rno-miR-30c-5p
